decreased submandibular gland size
Mus musculus, Mouse Genome Informatics, Mammalian Phenotype annotations of single-gene genotypes

reduced size of either of the large major salivary glands situated beneath the mandible

Identifier: MP:0009520
Synonyms: decreased maxillary gland size; decreased submaxillary gland size; reduced submandibular gland size; reduced submaxillary gland size; small maxillary gland; small submandibular gland
Parent terms: is a abnormal submandibular gland morphology
Child terms with annotated genes: submandibular gland hypoplasia (5)

Genes whose perturbation gives this phenotype (5):
- Btbd7 (BTB domain containing 7): Btbd7<tm1.1Kmy>/Btbd7<tm1.1Kmy> PMID:28506999
- Fgf10 (fibroblast growth factor 10): Fgf10<tm1Wss>/Fgf10<+> PMID:26321752
- Six1 (sine oculis-related homeobox 1): Six1<tm1Kwk>/Six1<tm1Kwk> PMID:19371398; Six1<tm1Mair>/Six1<tm1Mair> PMID:12834866
- Nfib (nuclear factor I/B): Nfib<tm1Rmg>/Nfib<tm1Rmg> PMID:25403566
- Mmp14 (matrix metallopeptidase 14 (membrane-inserted)): Mmp14<tm1Ktry>/Mmp14<tm1Ktry> PMID:15572153

Further genes annotated to more specific terms (3):
Fgfr2 Pax6 Prdm16
